ZNF134 (zinc finger protein 134)
Homo sapiens, ChEA3 tissue library, liver

Content: genes co-expressed with the factor in samples of this tissue

Co-expressed genes (300):
ZNF256, ZNF416, PAPOLG, XIRP1, ZNF772, ZSCAN12, H2AZP6, NUP133, PSPC1, ZNF286A, KDM5B, SUPT20H, DDX20, ZNF551, ZNF14, ZNF776, CCDC136, RPS7P1, SCAF8, MTF2, SMARCA5, POLR2B, PDSS1P2, AC092641.2, MAP3K7,
MAML2, EPHA4, ZNF229, MEX3C, ZIK1, CSRP3, SLK, EEF1A1P1, SLC39A10, ZNF518B, VPS35, CSDE1, ZNF737, ASB7, RP13-685P2.8, MYOZ2, MAPK7, SMARCAL1, SLC25A36P1, CAMKMT, CCNJ, EXOC1, MCM8, USP51, RP11-290L1.4,
EFCAB9, FAR1, ZFP28, BMS1P13, CDKL3, CACNA1G, PDCL3P3, RP11-603J24.7, TFDP2, CTC-412M14.5, UBTFL3, R3HCC1L, RP11-366M4.11, PPP2R3A, SMARCAD1, KLF3P2, ZNF730, AC012306.2, UBTFL6, FAM166AP2, AC083855.5, ACTR8, FAM90A12, AE000661.36, G3BP2,
SLC37A3, B3GNTL1P1, VDAC3P1, RP11-1109M24.7, ZNF17, GALNT7, MYL2, ZNF625, AC117490.2, RP4-630J13.1, TSPYL3, RP11-667M19.1, RP11-586E1.1, BMS1P9, OR10AH1P, CTC-412M14.6, LAMTOR3P2, SPART, RP4-796I17.5, RASA1, RAB41, KCNJ1, NRAS, ZNF711, TP53BP1,
ZNF543, ZNF530, RPL3P11, IL22, RP11-108B14.1, DEFT1P2, RNMT, CSNK2A1, ZNF607, COPG2, ATP7A, RAB3GAP1, UQCRBP2, TMSB15B, KDM3B, ZNF677, ZNF468, HFM1, MB, RP4-635A23.4, KIAA0753, XRCC5, LRRC37A17P, WDR41, MARK2P10,
ZNF304, RPL21P119, SCRN1, WDR47, TEX10, ZNF28, VIPAS39, CSRNP2, ZCCHC3, TRIM32, CAND1, ARCN1, ZNF426, FIGNL1, ADAM17, EEF1A1P10, LDB3, ZNF93, NDUFB4P6, CREB3L2, NSMAF, NPM1P30, SAMTOR, FIG4, SLF2,
NEDD1, ZMYM4, CA6, CLDN8, ZSCAN22, TET1, RP11-571M6.15, PTPN13, AP3B1, AC000111.4, USP46, RPS7P7, AC008264.4, ZNF418, RPSAP37, RABGAP1, GZF1, CTA-276O3.4, BTBD7, SPRTN, ADAM10, SCAI, ZNF624, TRIP12, REST,
ZNF649, ZNF827, ANKIB1, SP3, PCNX4, PRKCI, CCDC160, DHX15, RAPGEF2, ZNF880, CTC-344H19.6, FZD7, ZBED4, RANBP17, SNX32, STK24, ACRV1, SH3GLB1, TMEM87B, PIGCP2, HDAC2, ZNF549, DNAJC18, BCAT1, VENTXP2,
RALGAPB, MATR3, RP11-452D2.1, SEC23IP, CTBP2, MYH7, SNRPEP5, MIB1, STYXL2, LRCH3, RP11-29O13.1, DDX50, YBX1P6, SYNPO2L, HACD1, DYNC2H1, TRIP4, PLEKHA8, ZNF614, GLMN, ZNF486, EXOC6B, RP11-567O18.1, AC092580.1, YEATS2,
CHST10, BMPR1A, EIF4G2, AC255093.2, CEP97, HACE1, ZNF714, WAPL, IGF2BP2, NDUFA3P3, MYO9A, BBX, IKZF2, KLHL9, ZNF227, RHOBTB3, SPIN4, GNAI3, RP11-231P20.5, BAG5, PABPC1P1, TRDMT1, LHFPL2, MYBPC3, RP5-827A12.2,
ZBTB34, BBS7, TMEM174, ZNF484, RP5-1073F15.1, ATMIN, ZSCAN23, MTMR9, ZNF678, MAGEE1, APAF1, RP11-156G14.6, ANAPC1, TRIM6, MTRF1LP1, SPTLC1, RAB23, HYCC1, ZNF260, STAM, CENPUP2, TOX4P1, RP11-382A20.3, RP11-544M22.3, KDM1A,
RAVER2, ZNF160, NSD3, TSLIG2, ZNF431, RP11-585F1.6, HSF2, C4orf46, RPL36AP29, CLCN3P1, RP11-58A11.2, UBTD2, METTL16, PRDM4, DDX52, RGS20, CCDC6, SMYD1, MEAK7, DDB1, BEX4, IGF2BP3, PFN2, RPF1, TSLIG3B
